Organism: Homo sapiens
Source: ChEA3 tissue library, prostate
Content: genes co-expressed with the factor in samples of this tissue

Co-expressed genes (299):
FRMD6, MET, NHS, SPAG9, GLIPR1, LPAR1, SMAD3, BHLHE40, NPAS2, CLINT1, PHLDB2, CD44, MALL, BMAL2, ARHGEF28, ETS2, TIPARP, KLF5, STK17A, TNFRSF21, ZNF185, PTPRK, PARD3, VEZF1, TGIF1,
RIPK4, TNFAIP3, SERPINB7, BCAR3, EXT1, ETS1, CD59, TM4SF1, SOX7, PITPNC1, ITGA2, DUSP6, PLSCR1, SPRED2, HIVEP2, ARHGAP21, ELK3, PTK2, TPM4, CDCP1, PPARG, ZC3H12C, B3GNT5, PPP4R1L, DST,
C3orf52, CREM, NAV2, LGALS3, NFE2L2, KIAA1549L, AKAP12, DKK1, SNAI2, LMO7, ZSWIM6, NFIL3, IL7, ARL14, MAP4K4, CREB5, ARSJ, ADGRF1, FHL2, TMEM92, DUSP5, BACH2, SERTAD2, ABLIM3, TNC,
VCL, EMP1, MYO1B, NCOA3, PI3, CD55, WWTR1, RUNX2, GLI3, CAB39, SYNJ2, PLS3, OTUD4, NRBF2, GLIS3, ERO1A, FBXO34, B3GNT3, WWC2, CLCF1, ERAP1, CAPN2, ITGB8, PTPN12, CLMP,
MACC1, RIN2, PHLDA1, SPIRE1, INPP1, SMCO2, CEACAM1, RBMS1, APOBEC3C, PLAUR, AHR, TBC1D23, MPZL2, SULF2, IRAK2, SERPINB8, ALDH1A3, EPHA2, RCAN1, EZR, CYRIB, SLC20A2, BACE2, KRT87P, COL13A1,
SIPA1L1, PPP4R1, MSN, FOXQ1, PXDC1, SPRED1, USP12, ROCK2, SERPINB1, ELF1, GPR87, ITGA6, KRT19, HAS2, IER3, SLC20A1, BLCAP, GADD45A, VEGFC, SPATS2L, ROBO1, ASAP1, ETV6, ACSL4, HBEGF,
CLDN1, HAS3, KTN1, IL18, CD40, PRRC2C, MMP10, CDKN2B, ADAMTS9, GAREM1, SH3RF2, HRH1, PRNP, KBTBD2, PIM1, TRIP10, SH3TC2, EDN1, TIAM1, NTN4, MAT2A, SAMD4A, RIPK1, INHBA, ARHGAP29,
ACTN1, TACSTD2, TMEM165, JMJD1C, CASP4, PLCXD2, P2RY2, ANXA1, GALNT6, TMEM43, IL13RA2, ANKLE2, NFKBIA, PPTC7, IFNE, PPP4R4, ADGRF4, INAVA, RND3, CHD1, ANO6, SMURF1, FGD6, LIMA1, ARAP2,
CNTNAP3, CD83, BHLHE41, GPR39, RP4-742C19.12, LIF, C2CD2, ADAM19, PSTPIP2, ARHGAP42, CDC50B, LURAP1L, TRAF3IP2, FLRT3, SACK1B, IFNGR2, ATG16L1, POU1F1, TAB2, STX1A, PRDM1, DSC3, FAM110C, NFKB1, FNDC3B,
BRWD3, PDP1, PSEN1, MAML2, VGLL1, NFE2L3, RAP1B, TPBG, MORC3, CLIP4, CCL2, WNT7A, KRTAP3-1, MAP3K4, FERMT1, HIF1A, ANXA2, SESTD1, IFIT5, KLF4, RP13-128O4.3, SIX4, SLK, PPP1R15A, BIRC3,
SPRY2, TFPI2, MYOF, CYLD, TRBV29OR9-2, SLC4A11, DAPP1, PDLIM4, TSPYL5, MAP3K7, NR1D1, ELF4, RIPK2, SMURF2, TES, GPRC5A, SNX9, QKI, CLTRN, IFFO2, DNAJB6, KRT81, CLOCK, PELI1, CHST11,
STK38, MAST4, CAMSAP2, GADD45B, SAT1, GALNT5, IER5, ITGA3, LHFPL2, RAB22A, IL23A, SIK3, EFNB1, NFKBIZ, KLHL5, SCAF4, ARL4C, PLAGL1, PMAIP1, KPNA7, PTGS2, CDK6, FZD8, PIK3CA

Transcription factor: KLF10 (KLF transcription factor 10)
